Organism: Rattus norvegicus
Source: Gene Ontology annotations
Aspect: biological process
Evidence codes: IDA direct assay; IEA electronic annotation; ISO sequence orthology; ISS sequence or structural similarity

Genes annotated directly (2):
- Arf1 (ARF GTPase 1): involved in, IDA PMID:9538255
- Arf5 (ARF GTPase 5): involved in, ISS; ISO

Genes annotated directly: involved in, IEA; ISO (4):
Atp10b, Osbpl11, Osbpl10, Osbpl9

Further genes annotated to more specific terms (2):
Chmp3 Rufy4

GO term: lysosomal membrane organization
A process that is carried out at the cellular level which results in the assembly, arrangement of constituent parts, or disassembly of a lysosomal membrane. A lysosomal membrane is the lipid bilayer surrounding the lysosome and separating its contents from the cell cytoplasm.
Identifier: GO:0097212
Synonyms: lysosomal membrane organisation; lysosome membrane organization
Parent terms: is a membrane organization; part of lysosome organization
Child terms with annotated genes: multivesicular body-lysosome fusion (2)
